ribose-5-phosphate isomerase activity
Caenorhabditis elegans, Gene Ontology annotations

Catalysis of the reaction: aldehydo-D-ribose 5-phosphate = D-ribulose 5-phosphate.

Identifier: GO:0004751
Synonyms: 5-phosphoribose isomerase activity; D-ribose 5-phosphate isomerase activity; D-ribose-5-phosphate aldose-ketose-isomerase activity; D-ribose-5-phosphate ketol-isomerase activity; pentose phosphate isomerase (PPI); phosphopentoseisomerase activity
Parent terms: is a intramolecular oxidoreductase activity, interconverting aldoses and ketoses
Aspect: molecular function
Evidence codes: IBA biological aspect of ancestor; IEA electronic annotation

Genes annotated directly (1):
- rpia-1 (Probable-ribose 5-phosphate isomerase): enables, IEA; IBA
